HELZ2
Homo sapiens, miEAA, miRTarBase mature

microRNAs (2):
hsa-miR-615-3p, hsa-miR-6793-3p
